Organism: Mus musculus
Source: Mouse Genome Informatics, Mammalian Phenotype annotations of single-gene genotypes

Genes whose perturbation gives this phenotype (36):
- Nrg1 (neuregulin 1): Nrg1<tm1Gne>/Nrg1<tm1Gne> PMID:9362461; Nrg1<tm1Cbm>/Nrg1<tm1Cbm> PMID:7477375; Nrg1<tm1Leth>/Nrg1<tm1Leth> PMID:8643489; 3 more
- Chrd (chordin): Chrd<tm1Emdr>/Chrd<tm1Emdr> PMID:12810603
- Mycn (Mycn proto-oncogene, bHLH transcription factor): Mycn<tm1Fwa>/Mycn<tm1Fwa> PMID:1459450; Mycn<tm1Par>/Mycn<tm1Par> PMID:1459449
- Mecom (MDS1 and EVI1 complex locus): Mecom<tm1Mmor>/Mecom<tm1Mmor> PMID:9256345
- Rdh10 (retinol dehydrogenase 10 (all-trans)): Rdh10<trex>/Rdh10<trex> PMID:17473173
- Ntrk3 (neurotrophic tyrosine kinase, receptor, type 3): Ntrk3<tm1Par>/Ntrk3<tm1Par> PMID:9405689
- Fgf3 (fibroblast growth factor 3): Fgf3<tm2Mrc>/Fgf3<tm2Mrc> PMID:8223243
- Phox2a (paired-like homeobox 2a): Phox2a<tm1.1Sgu>/Phox2a<tm1.1Sgu> PMID:10882479; Phox2a<tm1Jbr>/Phox2a<tm1Jbr> PMID:9115735
- Egr2 (early growth response 2): Egr2<tm1Grid>/Egr2<tm1Grid> PMID:8224839; Egr2<tm1Pch>/Egr2<tm1Pch> PMID:7903221
- arco: arco/arco PMID:21305688
- Ntf3 (neurotrophin 3): Ntf3<tm1Lfr>/Ntf3<tm1Lfr> PMID:8208292
- Cited2 (Cbp/p300-interacting transactivator, with Glu/Asp-rich carboxy-terminal domain, 2): Cited2<tm1Jpmb>/Cited2<tm1Jpmb> PMID:11823447; Cited2<tm1Bha>/Cited2<tm1Bha> PMID:11694877
- Bdnf (brain derived neurotrophic factor): Bdnf<tm1Lfr>/Bdnf<tm1Lfr> PMID:8137432
- Hoxa1 (homeobox A1): Hoxa1<tm1Mrc>/Hoxa1<tm1Mrc> PMID:1346922; Hoxa1<tm1Rez>/Hoxa1<tm1Rez> PMID:15367676; Hoxa1<tm1Ipc>/Hoxa1<tm1Ipc> PMID:8102800
- Slc12a2 (solute carrier family 12, member 2): Slc12a2<tm1Ges>/Slc12a2<tm1Ges> PMID:10480906
- Erbb2 (erb-b2 receptor tyrosine kinase 2): Erbb2<tm1Cbm>/Erbb2<tm1Cbm> PMID:9637684; Erbb2<tm1Haus>/Erbb2<tm1Haus> PMID:7477377
- Zic5 (zinc finger protein of the cerebellum 5): Zic5<tm1Sia>/Zic5<tm1Sia> PMID:15736266
- Nedd4 (neural precursor cell expressed, developmentally down-regulated 4): Nedd4<Gt(XA209)Byg>/Nedd4<Gt(XA209)Byg> PMID:24080509
- Phox2b (paired-like homeobox 2b): Phox2b<tm1Jbr>/Phox2b<tm1Jbr> PMID:10360575; Phox2b<tm1(Phox2a)Mist>/Phox2b<tm1(Phox2a)Mist> PMID:16319924
- Tfap2a (transcription factor AP-2, alpha): Tfap2a<tm1Jae>/Tfap2a<tm1Jae> PMID:8622765
- Csk (c-src tyrosine kinase): Csk<tm1Sia>/Csk<tm1Sia> PMID:8513497; Csk<tm2Sia>/Csk<tm2Sia> PMID:8513497
- Man2b1 (mannosidase 2, alpha B1): Man2b1<tm1Psa>/Man2b1<tm1Psa> PMID:16014715
- Efnb1 (ephrin B1): Efnb1<tm1.1Sor>/Efnb1<tm1.1Sor> PMID:15037550
- Crkl (Crk like proto-oncogene, adaptor protein): Crkl<tm1Imo>/Crkl<tm1Imo> PMID:11242111
- Erbb3 (erb-b2 receptor tyrosine kinase 3): Erbb3<tm1Gne>/Erbb3<tm1Gne> PMID:9362461; Erbb3<tm1Cbm>/Erbb3<tm1Cbm> PMID:9338783; Erbb3<tm2Cbm>/Erbb3<tm2Cbm> PMID:9338783
- Ptch1 (patched 1): Ptch1<wig>/Ptch1<wig> PMID:21305688
- Scube1 (signal peptide, CUB domain, EGF-like 1): Scube1<tm1Rbya>/Scube1<tm1Rbya> PMID:18303018
- Col2a1 (collagen, type II, alpha 1): Col2a1<tm1.1Ksec>/Col2a1<tm1.1Ksec> PMID:20730911
- Kmt2a (lysine (K)-specific methyltransferase 2A): Kmt2a<tm1Vss>/Kmt2a<+> PMID:11536426
- Sox10 (SRY (sex determining region Y)-box 10): Sox10<Dom>/Sox10<Dom> PMID:11156606
- Tcof1 (treacle ribosome biogenesis factor 1): Tcof1<tm1Mjd>/Tcof1<+> PMID:10888597; Tcof1<tm1Mjd>/Tcof1<+> PMID:16938878; Tcof1<tm1Mjd>/Tcof1<+> PMID:15042714
- Gdnf (glial cell line derived neurotrophic factor): Gdnf<tm1Rosl>/Gdnf<tm1Rosl> PMID:8657308
- Erbb4 (erb-b2 receptor tyrosine kinase 4): Erbb4<tm1Grl>/Erbb4<tm1Grl> PMID:7477376
- Gli3 (GLI-Kruppel family member GLI3): Gli3<Xt>/Gli3<Xt> PMID:6049666
- Neurog1 (neurogenin 1): Neurog1<tm1And>/Neurog1<tm1And> PMID:9539122
- Pou4f1 (POU domain, class 4, transcription factor 1): Pou4f1<tm1Nat>/Pou4f1<tm1Nat> PMID:8876243

Further genes annotated to more specific terms (147):
- Gabra5 (gamma-aminobutyric acid type A receptor subunit alpha 5)
- Sun1 (Sad1 and UNC84 domain containing 1)
- Kdr (kinase insert domain protein receptor)
- Notch1 (notch 1)
- Morc2a (microrchidia 2A)
- Bfsp1 (beaded filament structural protein 1, in lens-CP94)
- Otx2 (orthodenticle homeobox 2)
- m12Anu
- Pcdh15 (protocadherin 15)
- Atp2b2 (ATPase, Ca++ transporting, plasma membrane 2)
- Tmc1 (transmembrane channel-like gene family 1)
- Ntf5 (neurotrophin 5)
- Hipk2 (homeodomain interacting protein kinase 2)
- Espn (espin)
- Marveld2 (MARVEL (membrane-associating) domain containing 2)
- Atp8b1 (ATPase, class I, type 8B, member 1)
- Mif (macrophage migration inhibitory factor (glycosylation-inhibiting factor))
- Aldh1a2 (aldehyde dehydrogenase family 1, subfamily A2)
- Foxc1 (forkhead box C1)
- Adgrv1 (adhesion G protein-coupled receptor V1)
- Nrtn (neurturin)
- Sostdc1 (sclerostin domain containing 1)
- Kit (Kit proto-oncogene receptor tyrosine kinase)
- Nfkb1 (nuclear factor of kappa light polypeptide gene enhancer in B cells 1, p105)
- Nr2f1 (nuclear receptor subfamily 2, group F, member 1)
- Gfra1 (glial cell line derived neurotrophic factor family receptor alpha 1)
- Elmod1 (ELMO/CED-12 domain containing 1)
- Gabrb2 (gamma-aminobutyric acid type A receptor subunit beta 2)
- Ntrk2 (neurotrophic tyrosine kinase, receptor, type 2)
- tor (tortured)
- Tbx1 (T-box 1)
- Slc17a8 (solute carrier family 17 (sodium-dependent inorganic phosphate cotransporter), member 8)
- Tub (TUB bipartite transcription factor)
- Efnb2 (ephrin B2)
- Trim37 (tripartite motif-containing 37)
- Myo6 (myosin VI)
- Ntrk1 (neurotrophic tyrosine kinase, receptor, type 1)
- Polb (polymerase (DNA directed), beta)
- Gabrb3 (GABRB3, gamma-aminobutyric acid type A receptor subunit beta 3)
- Synj2 (synaptojanin 2)
- Trp73 (transformation related protein 73)
- Tmprss3 (transmembrane protease, serine 3)
- Kifbp (kinesin family binding protein)
- 2210408I21Rik (RIKEN cDNA 2210408I21 gene)
- Slitrk6 (SLIT and NTRK-like family, member 6)
- Tbx10 (T-box 10)
- Dlx5 (distal-less homeobox 5)
- Meis2 (Meis homeobox 2)
- Usp53 (ubiquitin specific peptidase 53)
- Dnm2 (dynamin 2)
- Slc44a2 (solute carrier family 44, member 2)
- Slc12a7 (solute carrier family 12, member 7)
- Loxhd1 (lipoxygenase homology domains 1)
- Tomt (transmembrane O-methyltransferase)
- Vac14 (Vac14 homolog (S. cerevisiae))
- Lhfpl5 (lipoma HMGIC fusion partner-like 5)
- Rb1 (RB transcriptional corepressor 1)
- Gfi1 (growth factor independent 1 transcription repressor)
- Dst (dystonin)
- Slc9a1 (solute carrier family 9 (sodium/hydrogen exchanger), member 1)
- S1pr2 (sphingosine-1-phosphate receptor 2)
- Hpn (hepsin)
- Mcoln3 (mucolipin 3)
- Cacna1d (calcium channel, voltage-dependent, L type, alpha 1D subunit)
- Slc7a8 (solute carrier family 7 (cationic amino acid transporter, y+ system), member 8)
- Myo7a (myosin VIIA)
- Sod1 (superoxide dismutase 1, soluble)
- Brd2 (bromodomain containing 2)
- Otop1 (otopetrin 1)
- Atf2 (activating transcription factor 2)
- Cdh23 (cadherin related 23 (otocadherin))
- nmf118
- B2m (beta-2 microglobulin)
- Med1 (mediator complex subunit 1)
- Slc26a4 (solute carrier family 26, member 4)
- Foxi3 (forkhead box I3)
- mix
- Ap3d1 (adaptor-related protein complex 3, delta 1 subunit)
- Cst3 (cystatin C)
- Casp3 (caspase 3)
- m7Sapc
- Kcnq1 (potassium voltage-gated channel, subfamily Q, member 1)
- Med23 (mediator complex subunit 23)
- Slc26a5 (solute carrier family 26, member 5)
- Ctsd (cathepsin D)
- Pacc1 (proton activated chloride channel 1)
- Cys1 (cystin 1)
- Gata3 (GATA binding protein 3)
- Cdk6 (cyclin dependent kinase 6)
- Tgfb2 (transforming growth factor, beta 2)
- Neurog2 (neurogenin 2)
- Wt (waltzer-type)
- Lypd6 (LY6/PLAUR domain containing 6)
- Eya1 (EYA transcriptional coactivator and phosphatase 1)
- Cyp26a1 (cytochrome P450, family 26, subfamily a, polypeptide 1)
- Myo15a (myosin XVA)
- Apoe (apolipoprotein E)
- Tmtc4 (transmembrane and tetratricopeptide repeat containing 4)
- Scarb2 (scavenger receptor class B, member 2)
- Slc12a6 (solute carrier family 12, member 6)
- Col4a2 (collagen, type IV, alpha 2)
- Fbxo2 (F-box protein 2)
- Prdm12 (PR domain containing 12)
- Clic5 (chloride intracellular channel 5)
- Ngfr (nerve growth factor receptor (TNFR superfamily, member 16))
- Ptk7 (PTK7 protein tyrosine kinase 7)
- Clca1 (chloride channel accessory 1)
- Slc4a7 (solute carrier family 4, sodium bicarbonate cotransporter, member 7)
- Folr1 (folate receptor alpha)
- Rap1gds1 (RAP1, GTP-GDP dissociation stimulator 1)
- Idua (iduronidase, alpha-L)
- Panx2 (pannexin 2)
- Polg (polymerase (DNA directed), gamma)
- Arsa (arylsulfatase A)
- Clrn1 (clarin 1)
- Atp8a2 (ATPase, aminophospholipid transporter-like, class I, type 8A, member 2)
- Ndp (Norrie disease (pseudoglioma) (human))
- Arhgap35 (Rho GTPase activating protein 35)
- Gbx2 (gastrulation brain homeobox 2)
- Phex (phosphate regulating endopeptidase homolog, X-linked)
- Lmx1a (LIM homeobox transcription factor 1 alpha)
- Pax2 (paired box 2)
- Hoxb2 (homeobox B2)
- Ids (iduronate 2-sulfatase)
- Gpx1 (glutathione peroxidase 1)
- Srrm4 (serine/arginine repetitive matrix 4)
- Tmie (transmembrane inner ear)
- Pou4f3 (POU domain, class 4, transcription factor 3)
- Ush1c (USH1 protein network component harmonin)
- Rgn (regucalcin)
- Kcnj10 (potassium inwardly-rectifying channel, subfamily J, member 10)
- Grxcr1 (glutaredoxin, cysteine rich 1)
- Kcne1 (potassium voltage-gated channel, Isk-related subfamily, member 1)
- Shh (sonic hedgehog signaling molecule)
- Chd7 (chromodomain helicase DNA binding protein 7)
- Chtop (chromatin target of PRMT1)
- Igf1 (insulin-like growth factor 1)
- rda
- B9d2 (B9 protein domain 2)
- Casr (calcium-sensing receptor)
- Fgfr2 (fibroblast growth factor receptor 2)
- Hr (Hr, lysine demethylase and nuclear receptor corepressor)
- Six1 (sine oculis-related homeobox 1)
- pal
- Mpv17 (MpV17 mitochondrial inner membrane protein)
- cir (circling)
- Npc1 (NPC intracellular cholesterol transporter 1)

Phenotype: abnormal cranial ganglia morphology
any structural anomaly of the groups of nerve cell bodies associated with the twelve cranial nerves
Identifier: MP:0001081
Parent terms: is a abnormal somatic nervous system morphology
Child terms with annotated genes: abnormal geniculate ganglion morphology (19); abnormal trigeminal ganglion morphology (61); abnormal glossopharyngeal ganglion morphology (35); abnormal vagus ganglion morphology (42); abnormal cochlear ganglion morphology (94); abnormal vestibular ganglion morphology (24); abnormal vestibulocochlear ganglion morphology (18); abnormal ciliary ganglion morphology (3)
